PMC9314667-Table 1.xlsx-Regulons-FOSL1 FOSL1
Homo sapiens, Enrichr library Rummagene transcription factors

Study: PMC9314667
Set type: gene sets mined from supplementary tables of open-access papers
Resource: https://rummagene.com/

Genes (1259):
AXL, STK17B, ADI1, CEP83, CAB39, CDR2, CDCA8, TPTEP2-CSNK1E, ADAT1, GLG1, YAP1, ECPAS, ELL2, SLC7A11, NUP88, LAMC1, SLC6A9, PKP4, ZFPM2, HAUS5, ITGA4, ATP2B4, PIF1, RAD18, TFDP1,
LGALS1, TGIF1, MAST4, ANLN, PGS1, ST6GALNAC4, NMT2, MRPS10, GKAP1, AMOTL2, TLK2, AHNAK, GTF3C5, HTR1F, ZBTB38, RFWD3, HBEGF, KLF5, ZNF267, EMD, SP3, LETM2, RUMY3, LARP7, B9D1,
WBP4, TBL3, ORC2, FOXP1, FGF13, RUNX2, HOXB7, RPL29, SERPINB7, ERCC6L, CASP8, CALB2, MAP7D1, GJC1, MSR1, SRPX2, ADAM9, NUP62, PDE1C, DUSP7, VANGL1, PPP1R13L, NINJ2, GCHFR, STRN4,
CPA4, NRDC, SLC43A3, LRRFIP2, TUBGCP3, ARHGDIB, ANAPC1, NFIB, CREB3L2, ZFAND2A, ADORA2B, TENT4A, TMEM109, AIG1, LRRFIP1, STK4, RCAN1, CNOT1, PCLO, PPP2CA, PEA15, TIPE1, ELP1, SYNJ2, TRIOBP,
KNL1, PSME4, CYC1, NMNAT2, ING2, POU3F2, NFE2L2, COL5A1, SH3KBP1, CDK6, SLC39A9, KATNAL1, PTPRN, ITGA1, UBIAD1, DUSP6, HYCC1, TDP1, CEBPB, CDKN2C, PXMP2, S100A10, THBS1, RNASEH2C, FSCN1,
TBC1D5, ADAMTSL1, ADCY3, XPO6, PRKCI, METTL26, FGFR1, TAF12, USP12, MRPL55, ANXA2P2, FOXN3, B9D2, UFM1, IFT74, CFAP97, SPIN1, GNB2, CENPP, ANAPC11, CALCOCO2, PIN4, SERPINB6, ARL4D, CSNK1A1,
LMO4, NEDD1, SAMD10, ZDHHC2, FBXO5, NOTCH2, ITGA5, CASKIN2, BDNF, CAP2, F2RL2, PDCD6IP, BAZ1A, MACROH2A1, EZR, CCDC68, ITGB5, PXYLP1, CEP97, SLFN13, ETV1, ZNF419, EMP1, MTSS1, TFB1M,
AKR1B1, MPRIP, CIZ1, NALF1, STAMBPL1, AK5, LHFPL6, POC5, TCOF1, MAP1B, NPTX1, RAP1GAP2, CPNE7, VCF1, ARHGAP29, ANXA2, SGO2, ANXA1, GNAQ, IRX3, KLHL12, TAGLN2, SNTB2, BGN, KANK2,
SIN3A, CDK7, R3HCC1, CDC42EP3, SH3GLB2, VCL, CAV1, MSRB3, IFT38, FAM86B1, TRAF3, EPB41L4B, EIF2AK4, HTATIP2, STC1, EEF2KMT, PKP2, RPS16, NUP98, BLVRB, RAPGEF2, UCK2, GLIS3, HMBS, EIF3F,
ZNF836, FHL2, PTHLH, B4GALT1, STX16, MYADM, GLI3, HSPA1B, VPS37C, NEK7, APBB2, ANXA10, DNM1, LOXL1, TM4SF1, ARHGAP24, TPBG, RBL1, EPHB2, MDM4, DELE1, TFDP3, MPG, CHD2, ID1,
NPC1, GADD45B, APOBEC3D, SERPINB8, ANKRD42, ERCC1, RNPS1, NRIP3, TSC22D2, APOBEC3G, DNAJB1, CDC42EP4, PAFAH1B1, CHML, SDSL, KCNG1, NDFIP2, CCN1, MICAL3, ZNF804A, SAMD4A, ZBTB17, KRT7, DCAF1, P3H4,
XPO5, ESF1, TRIM6, NAA38, DST, WDR54, PCNX2, LMO7, TM9SF4, KAT5, SLC38A2, DHFR2, COL1A2, ZFHX4, SLC20A1, H3-3A, LMNA, TTC21B, EVI2B, PHACTR4, MIPOL1, IGFN1, CREB3L1, CMIP, TNIP1,
ELOVL1, PDGFA, FRMD6, HNRNPH1, COQ9, TEAD1, PDLIM5, ELK3, NR2C2AP, PPP1R15A, DLGAP4, HGS, DHODH, CKAP4, CDH4, GPRC5A, STK39, EMP2, NUMB, COL18A1, HERPUD2, MCTP1, GEM, ARHGEF10, SHC1,
RFESD, NGFR, MAP2K1, CD151, TERF2, TEAD4, IFT22, CRIM1, MARK2, KEAP1, FBXO48, ADAMTS1, ZGRF1, RHBDD1, ODF2, MAPK1IP1L, SACK1G, OSBPL6, GAS6, PKN1, LARP6, PPCDC, VPS72, NOB1, TLN1,
TNRC18, RGS4, COCH, ATL3, NEK6, ATF2, NGEF, ESM1, FAM167A, TFE3, WEE1, HSPA4L, ENPP1, COL27A1, G0S2, CTTNBP2NL, CD109, RAPH1, GLI2, PRNP, PLEC, SLC25A19, PPP1R15B, PSMD3, USP13,
ZNF655, PTPRR, IL7R, H2AX, TCAF1, EHD2, TRIP6, TSPAN4, STEAP2, NETO2, APOBEC3H, ERLIN1, KIF4B, MAP9, MIDN, RBBP8, IL1B, CDC42EP1, SUV39H1, SQOR, KIRREL3, CCDC92, EIF5, CMKLR2, AAK1,
LRATD2, VASP, PKNOX1, MT1X, DKK1, RHOG, GK5, FSTL3, ACTN4, CSRP1, E2F8, LYRM1, FGF1, S100A16, EVI2A, UGGT1, MVP, ATXN7L1, ABI2, OPN3, MFHAS1, FAM13B, PIP5K1A, LATS2, RAD21,
CEP152, NUP188, CIRBP, ZDHHC7, WWC2, CTNNAL1, VSIR, ZEB1, TRMT1, IPO5, XPO1, EIF2AK2, YY1, IRF1, FERMT1, CCDC9B, POLR3E, RASA1, GLYCTK, OTUD4, G2E3, ELAVL2, ZNF841, CAV2, RPL6,
STEAP3, SRSF2, FADS1, RASA3, RUMY2, SNAPC1, CYLD, ARL6IP1, ARHGEF2, C1QTNF1, KYNU, ATAD2, MLPH, HAUS8, RASSF1, FAM110A, RHOBTB3, WTAP, G6PD, COL4A2, DVL1P1, MELK, IRAK1, PHLDB2, PABIR2,
TRIM8, ALCAM, PNPLA8, UAP1, SDC1, AGPS, HRH1, PLAT, MFSD2A, DPYD, IL24, DDR2, BCAT1, VPS4B, LSM6, CSE1L, MBNL1, SLC16A3, TBXAS1, ANKRD1, TEX264, FBXW11, RNF6, C1GALT1, PSME2,
PLAUR, MAFK, AP1G1, NEXN, NID1, YWHAG, EPHA2, SH2B3, HMGA1, TNFRSF1A, NUP107, BAG2, DHFR, STAU2, MPP4, PDE4A, DDAH1, MYH9, NAV3, IGF2BP1, TPX2, FZD2, RHBDF2, STAG1, TLCD5,
TNFRSF10B, OLA1, MYOF, JUN, CAMK2N1, GAS2L1, SNCG, TFPI2, WIPF1, TIPARP, SLFN12L, DNASE1L1, RPL9, GABPB1, HDHD3, SLC25A22, ARRB2, TTF1, NUAK1, SLC48A1, FGF5, RNF182, ABCF2, CAMK1, ARHGAP18,
DMAC2L, SPARC, MED16, RBSN, FAR1, DLC1, PLIN2, ATN1, SLC4A7, LNPEP, EEF1A1P5, RRM2, REEP4, TPM1, VAMP4, ARHGAP10, COTL1, KPNA3, MKKS, DTX2, STAM2, ARSJ, ZSCAN18, NTNG1, TPRA1,
SLFN11, MBD2, MMP2, RELB, GPATCH2, PILRB, CFLAR, DVL1, ACTN1, BUB1, ANPEP, ANTXR1, SMCHD1, ACTR2, ASB1, CRPPA, TMEM158, RPGRIP1L, KIF18A, CUEDC1, HS3ST3A1, HACD4, ATG5, GNAI2, PCM1,
UBA1, AR, CNOT12, EDN1, GRAMD2B, RBMS2, PIM2, WASF2, PRPSAP2, ZNF282, MIER1, PTMS, VDR, HNRNPA1, KCNMA1, APEX2, FAT4, RCC1, ECSCR, PLEKHN1, ITGA3, PNP, GNPNAT1, SEC14L2, CD59,
ARL4C, SCG2, KRT18, DPYSL3, ITPRIPL2, TMEM250, AKT1, GFRA1, PRSS23, DENND3, MED27, PBX1, STK40, METAP1, ZNF787, PFN2, CARHSP1, NUP153, SERINC2, RNF220, PALM2AKAP2, AKAP9, SATB2, UBASH3B, BLVRA,
KIF4A, KLF10, AKNA, CYB5R3, N4BP1, ALDH3B1, SMURF2, HPCAL1, ITGA6, POM121, SRPK1, CDC25C, FST, CDK14, GOLIM4, BIRC3, KCTD6, GATAD1, AKAP12, TNFAIP1, SLC16A2, CSNK1E, MYO1C, FAT1, ZFPL1,
TNPO2, EPAS1, KIF24, TCF4, CACNG4, TJP1, ABCF2-H2BK1, VPS37B, SIRT7, ADGRF1, NF2, RELA, ITGB1, QSER1, CALM2, NEK2, PTPN12, APOBEC3F, TIMP3, CANT1, TSHZ3, SERTAD1, POGLUT3, MT2A, KIFC3,
STK33, JPH2, SRR, SSX2IP, ZNF827, S100A2, QTGAL, SMIM29, CEP63, ADNP2, TLE4, SLC25A37, ITSN2, PRPS2, FXR2, INF2, HAUS7, AKAP1, RIN2, NCKIPSD, HMGA2, CAPN2, GPC1, TNC, MET,
GABPB2, PXN, MANBAL, SS18, TNFRSF10C, LTBR, COL7A1, PINK1, B4GALT2, CBR3, IKBKB, SSBP2, AARS1, CUL4A, IL1RAPL1, BMAL2, LMNB2, UPF1, PPP1R12C, LIX1L, ZNF598, POM121C, KRT8, CDK5RAP2, RIN1,
AGPAT4, CREB5, ERF, CLU, HDAC9, RNF213, RAPGEF6, DLX1, CDC42EP2, ECE1, ARHGEF1, NIBAN2, AHCTF1, MME, KLF4, DHX38, CHAC2, CHD1L, ATP1B1, SAMD9L, OTUB1, TFPI, RHOC, CAVIN1, ACOT9,
IGFBP4, PRKAG2, NECTIN2, IKBKG, ADAMTS6, SVIL, SPAG16, PALS1, CPNE2, STAU1, CSPG4, RUNX1, GADD45A, LDB2, FIBCD1, LIF, COPS7B, PDP1, APOBEC3B, TINAGL1, SERPINB2, MAPKAPK2, GAP43, TJP2, DNAJC2,
TPM4, DOT1L, TRAM2, SPACA9, AKT3, SMC4, DTL, TNFRSF12A, OGFRL1, PFN1, UACA, PROSER3, CCDC150, RPL17, RBMS3, TRIM25, TSC22D1, CLIC4, LIMA1, ABL2, NXT2, THAP4, CCNF, ZIC2, SLC2A1,
TPST1, VMA21, RUMY4, BCAT2, LASP1, ASXL1, WDR31, MAP2K3, ATP8B1, NR2F2, H3-5, RASAL2, INO80, ADAM15, KRT15, TPM2, HYLS1, BAZ1B, HDGF, DUSP14, VEGFC, BICD1, PLEKHA2, SLIT2, ZNF773,
NTM, SP110, MAGI1, NDRG1, ELF4, STX1A, GSDMD, AMT, H2AC4, ZYX, KIF14, PLP2, CAST, PDLIM1, ARHGEF12, PHLDA2, TGM2, WWP2, HNRNPA1L2, SIX4, PABPN1, CBX6, PAK1, SPTY2D1, PTPRK,
IER3, ZFAND1, SYNE1, ARL4A, SDCCAG8, STAT6, GALNT14, ARRDC1, CLSPN, CWC22, MGLL, NLRC5, GPR176, TBX3, AOPEP, TUBA4A, TRMT61A, FUT8, ROCK2, CENPF, INO80D, ICMT, ERRFI1, CCN2, NBEAL1,
GNG12, BCL9L, DAG1, PLIN3, TRIM58, LAMA3, CREBBP, LOX, YWHAH, MCM10, KIAA0586, FLNA, BCL2L1, HEMK2, RAB3GAP2, OPA3, COL12A1, RBM27, ZDHHC5, COL13A1, ABLIM3, ITPR3, SPAG1, MECOM, TGFB2,
PRDM8, LIMCH1, SHROOM3, SDC4, NHS, IGFBP3, FAM20B, DOCK5, HSP90AA1, GMPR2, CSRNP1, PPP2R3A, RNPEPL1, TNFRSF21, SGF29, NCEH1, DCTD, OSMR, MYO1E, EMP3, PHC2, ZNF574, AMN1, ITGB4, TMEM11,
VEZF1, ARAP3, NSD2, IER2, SEC14L1, TPK1, HDAC7, GALNT6, SUN2, ZC3H7B, CTDSPL2, CDK15, ASL, IRF2BP2, POM121B, INTS7, WDR89, NID2, ASAP2, GPBP1L1, NFE2L3, SERTAD4, FBN1, CARD19, GLIPR1,
CAVIN3, LAMC2, AMOTL1, RAB3IP, FOSL1, BBS7, EXT2, SH3RF1, COL6A1, CCBE1, RPS6KA4, VEGFA, AMIGO2, RALGPS2, CDIN1, EZH2, TMCO4, SH3BP5L, CDC14C, NEGR1, TAPBP, ANKRD11, EEF1A1, POU2F2, ANTXR2,
PTPN22, UBTF, MCL1, MAT2A, SMTN, PLAC8, RAB28, METTL5, PPP1R1C, GCNT2, SLC7A1, SLC8A1, MAP4K4, TRHDE, ALAS1, LRRC15, ANAPC10, ALPK2, AMFR, PTPRF, DGKZ, UBE2E3, COLEC12, PLCB4, SAMD4B,
NIBAN1, PDAP1, TOR1AIP1, UTRN, CHEK1, WWOX, ZNF280D, HNRNPU, TWF2, TBK1, TOP2A, COL6A2, KITLG, CD44, EHBP1L1, IER5, FAM86B2, MTCH1, LTBP3, KPNA4, OASL, MED30, FAM3A, PDS5B, TTK,
HES1, SRSF1, NOP53, MCUB, KCNN4, COL5A2, ATF4, METTL4, WNT5B, ANKRD28, TRERF1, ZFP36L1, DNAH2, HSP90AA4P, FAM20C, BRD7, ZNF148, FAM120A, SUMO3, TIMP1, HIPK2, RRAS2, EFHD2, FERMT3, ITGA2,
PRPF4, PHF19, HHIPL2, KRT14, ZNF217, SMAGP, SOX9, NET1, PRDM4, ATIC, GTF3C4, ECT2, DIAPH3, SLC4A8, CD82, RALB, KLF7, CFAP20DC, PLAGL1, CLIP1, EFHC1, BUB3, MYBL1, XDH, DLST,
EXT1, TRIP10, RUMY1, IGFBP6, NEIL3, CDH13, PBK, BAIAP2L1, SIPA1L1, S100A3, GTF2F2, LIN9, FOSL2, EPOR, RACGAP1, LARP1B, NRXN3, RANGAP1, REXO1, CPAP, PLK2, NEDD4, ZFAND2B, SCARA3, SYT1,
PPP1R14B, DCBLD2, ATP2B1, CDKN2AIP, PLK4, CYTH2, STARD13, KIRREL1, PTMA, ZNF185, CA12, PTPN23, FAF1, BCAR3, SLC38A1, FAM180A, TMSB4X, LAMB1, SERTAD2, PPP2R2A, ALDH1A3, ETS2, CEBPG, FOXG1, TUT4,
CAPNS1, CDC14B, CRCP, KCTD9, IGF2BP2, VGLL3, BRCA1, TNFAIP2, PARP2, RND3, IKBIP, CDV3, PER2, GPX1, STK10, SLC1A5, QSOX2, SLFN12, RBFOX2, DNAJB4, COL1A1, ABLIM1, TSPAN5, ASH1L, MXD3,
MYLK, RAPGEF3, DNMBP, FNIP1, NFYB, PAX6, INTS12, TLCD3A, LBR, SPATS2L, NRG1, PDCD1LG2, ANGPT1, NUP214, NUP35, CALM1, PMAIP1, IRS1, FLNC, DIAPH2, PPP2R5E, ITPKA, SAMD12, GCNT1, BIRC2,
TGFBI, UNK, MNAT1, MTMR11, CRADD, PYGB, MGAT5B, IQGAP3, SPHK1, PTPN14, KMT5A, MBD1, H2AC8, CARD10, GNA12, UBE2R2, TFF2, RGS3, HNRNPA1L3, ARPC1B, ACTR1B, KIAA0040, MALT1, SH2D4A, CCDC50,
CLCF1, LDLR, BEND7, EHD1, IPPK, DIAPH1, AJAP1, COPS6, ASPM, CDA, ZNF569, CCDC12, LAT, SERPINE1, ANKRD13A, GATA2, PAWR, POLR1E, CCNA2, CLIC1, PAFAH1B2, DEPDC1, TNFRSF10A, KIF11, TNFRSF10D,
CACNB3, TRIM59, PDLIM7, ESPL1, CDH2, NFIC, NEDD4L, SEMA3A, STC2
